# nucleotidyltransferase activity

Organism: Nakaseomyces glabratus CBS 138
Source: Gene Ontology annotations
Aspect: molecular function
Evidence codes: IEA electronic annotation

Catalysis of the transfer of a nucleotidyl group from one compound (donor) to another (acceptor).

Genes annotated directly: enables, IEA (6):
CAGL0M03751g, CAGL0A01023g, CAGL0B00638g, CAGL0L02277g, CAGL0E02101g, CAGL0E05588g

Further genes annotated to more specific terms (29):
- CAGL0E05500g
- CAGL0F00561g
- FMNAT
- CCA1 (tRNA adenylyltransferase)
- CAGL0G10043g
- CAGL0B04125g
- CAGL0J04070g
- CAGL0E02453g
- CAGL0B00550g
- CAGL0L11660g
- RPB1
- EST2 (telomerase reverse transcriptase)
- CAGL0H03509g
- CAGL0G03861g
- CAGL0L02849g
- CAGL0J02420g
- CAGL0G06974g
- CAGL0J00869g
- CAGL0B04015g
- PSA1
- VIG9
- CAGL0L07370g
- CAGL0L03872g
- CAGL0I07799g
- RPB2 (DNA-directed RNA polymerase II subunit RPB2)
- CAGL0J01848g
- CAGL0G05874g
- CAGL0L02799g
- CAGL0H08415g

Identifier: GO:0016779
Parent terms: is a transferase activity, transferring phosphorus-containing groups
Child terms with annotated genes: DNA polymerase activity (1); adenylyltransferase activity (3); cytidylyltransferase activity (3); guanylyltransferase activity (2); uridylyltransferase activity (1); RNA polymerase activity (20)
